Organism: Macaca mulatta
Source: Gene Ontology annotations
Aspect: biological process
Evidence codes: IEA electronic annotation

Genes annotated directly (1):
- NRP2 (neuropilin 2): involved in, IEA

GO term: dorsal root ganglion morphogenesis
The developmental process by which a dorsal root ganglion is generated and organized.
Identifier: GO:1904835
Synonyms: ganglion of dorsal root morphogenesis; ganglion spinalis morphogenesis; spinal ganglion morphogenesis; spinal ganglion part of peripheral nervous system morphogenesis
Parent terms: is a ganglion morphogenesis; part of dorsal root ganglion development
